acetylcholine binding
Homo sapiens, Gene Ontology annotations

Binding to acetylcholine, an acetic acid ester of the organic base choline that functions as a neurotransmitter, released at the synapses of parasympathetic nerves and at neuromuscular junctions.

Identifier: GO:0042166
Parent terms: is a cation binding
Aspect: molecular function
Evidence codes: IC inferred by curator; IDA direct assay; IEA electronic annotation; IMP mutant phenotype; ISS sequence or structural similarity; NAS non-traceable author statement

Genes annotated directly (9):
- ACHE (acetylcholinesterase (Yt blood group)): enables, NAS PMID:1517212; IDA PMID:8349597
- CHRNA1 (cholinergic receptor nicotinic alpha 1 subunit): contributes to, IEA; ISS PMID:8872460
- CHRNA3 (cholinergic receptor nicotinic alpha 3 subunit): enables, IC PMID:8906617
- CHRNA4 (cholinergic receptor nicotinic alpha 4 subunit): enables, IC PMID:8906617
- CHRNB2 (cholinergic receptor nicotinic beta 2 subunit): enables, IMP PMID:15964197; IC PMID:8906617
- CHRND (cholinergic receptor nicotinic delta subunit): contributes to, IEA
- CHRNB1 (cholinergic receptor nicotinic beta 1 subunit): enables, ISS; IEA
- CHRNA7 (cholinergic receptor nicotinic alpha 7 subunit): enables, IDA PMID:8145738
- CHRM3 (cholinergic receptor muscarinic 3): enables, ISS

Complexes and other annotated entities (16):
- Muscle-type nicotinic acetylcholine receptor complex, alpha1-beta1-delta-epsilon: enables, NAS PMID:22841691
- Muscle-type nicotinic acetylcholine receptor complex, alpha1-beta1-delta-gamma: enables, NAS PMID:22841691
- Neuronal nicotinic acetylcholine receptor complex, 2xalpha4-3xbeta2: enables, IDA PMID:25869137
- Neuronal nicotinic acetylcholine receptor complex, 3xalpha4-2xbeta2: enables, IDA PMID:25869137
- Neuronal nicotinic acetylcholine receptor complex, alpha2-beta2: enables, IDA PMID:22309577
- Neuronal nicotinic acetylcholine receptor complex, alpha2-beta4: enables, IDA PMID:22309577
- Neuronal nicotinic acetylcholine receptor complex, alpha3-alpha5-beta2: enables, IDA PMID:8663494
- Neuronal nicotinic acetylcholine receptor complex, alpha3-alpha5-beta4: enables, IDA PMID:8663494
- Neuronal nicotinic acetylcholine receptor complex, alpha3-beta2: enables, IDA PMID:11044728
- Neuronal nicotinic acetylcholine receptor complex, alpha3-beta4: enables, IDA PMID:22309577
- Neuronal nicotinic acetylcholine receptor complex, alpha4-beta4: enables, IDA PMID:22309577
- Neuronal nicotinic acetylcholine receptor complex, alpha6-beta4: enables, IDA PMID:11044728
- Neuronal nicotinic acetylcholine receptor complex, alpha7: enables, IDA PMID:25002271
- Neuronal nicotinic acetylcholine receptor complex, alpha7-beta2: enables, IDA PMID:25002271
- Neuronal nicotinic acetylcholine receptor complex, alpha9: enables, IDA PMID:25282151
- Neuronal nicotinic acetylcholine receptor complex, alpha9-alpha10: enables, IDA PMID:11752216
